Organism: Rattus norvegicus
Source: Gene Ontology annotations
Aspect: biological process
Evidence codes: IMP mutant phenotype

Genes annotated directly (2):
- Pick1 (protein interacting with PRKCA 1): involved in, IMP PMID:12597860
- Grip1 (glutamate receptor interacting protein 1): involved in, IMP PMID:12597860

GO term: regulation of kainate selective glutamate receptor signaling pathway
Any process that modulates the frequency, rate or extent of the kainate selective glutamate receptor signaling pathway.
Identifier: GO:0106426
Parent terms: is a regulation of glutamate receptor signaling pathway
Regulates: regulates kainate selective glutamate receptor signaling pathway
